microRNA set: Steroid hormone biosynthesis
Species: Rattus norvegicus
Database: miEAA, KEGG mature

microRNAs (3):
rno-miR-212-3p, rno-miR-23b-3p, rno-miR-132-3p
